Gene list: regulation of protein kinase activity (GO:0045859)
Species: Danio rerio
Database: FishEnrichr library GO Biological Process GeneRIF Predicted zscore
Set type: genes predicted for the term from their co-expression with genes already linked to it

Genes (106):
actl6a, ajuba, akap12b, akt2, alcamb, amotl2a, apela, arf1, cad, carm1, ccnd1, cdx4, cemip2, chd7, crabp2b, ctcf, ctnna1, ctnnb2, cyp26a1, cyp2aa9, dag1, ddx39ab, dkc1, dld, efnb2b,
elavl1a, ephb4a, ephb4b, esco2, etv4, etv5b, ewsr1a, fbl, fgf3, fgfr1a, foxa3, foxi1, frem1b, fzd7a, gar1, gata6, gli2a, gli2b, gpc4, greb1, gsc, gspt1l, hcfc1a, hdac1, her1,
her8a, hes3, hoxb1a, id1, igf2bp1, krt8, lama1, lamb1a, lft1, metap2b, ncaph, net1, nog1, nolc1, nucleolin, panx1a, pard6gb, pcna, pes1, pip5k1aa, pou5f3, prpf8, prps1a, ptbp1a, rac1a,
rad21a, rarab, ror2, ryk, sae1, sall4, sec31a, sfrp1a, slc16a1b, slc43a1a, smad5, smarca4a, smarcc1a, smo, snai1a, snu13b, sox19a, sp5l, ssrp1a, sulf1, tbx16, tbxta, tcf7l1a, tdgf1, ttk,
utp25, vangl2, wee1, wls, wnt5b, ybx1
